Gene list: 12130493-Table8
Species: Homo sapiens
Database: Harmonizome dataset GeneSigDB Published Gene Signatures
Study: PMID:12130493
Link: http://genesigdb.org/genesigdb/signaturedetail.jsp?signatureId=12130493-Table8
Set type: PubMedID
Association: gene-PubMedID associations by PubMedID of publication reporting gene signature
Measurement: association by data aggregation

Genes (29):
APBA2, STAT4, XBP1, FOS, CD14, HOXB4, VCAM1, NOTCH1, SH3BP1, PSMC4, FOSL2, YBX1, CRAT, SERPINB2, GZMA, GNA13, KLF1, NFATC3, HOXD12, MID1, PLA2G7, VAV2, KIF1B, PPM1G, EIF2AK2,
PDE1B, CITED2, FOXD3, CD63
